microRNA set: Tulp4
Species: Mus musculus
Database: miEAA, miRTarBase mature

microRNAs (1):
mmu-miR-15a-5p
